Gene set: pitpnc1
Organism: Homo sapiens
Source: Harmonizome dataset GeneRIF Biological Term Annotations
Set type: biological term
Association: gene-biological term associations from literature-supported statements describing functions of genes
Measurement: association by literature curation
phosphatidylinositol transfer protein, cytoplasmic 1. This gene encodes a member of the phosphatidylinositol transfer protein family. The encoded cytoplasmic protein plays a role in multiple processes including cell signaling and lipid metabolism by facilitating the transfer of phosphatidylinositol between membrane compartments. Alternatively spliced transcript variants encoding multiple isoforms have been observed for this gene, and a pseudogene of this gene is located on the long arm of chromosome 1. [provided by RefSeq, May 2012] (NCBI Entrez Gene Database, 26207)

Genes (3):
MIR126 MIR365A PITPNC1
